Organism: Homo sapiens
Source: singleCellBase
Tissue: Lung

Markers, PMID 29988129 (9):
- ALAS2 (5'-aminolevulinate synthase 2)
- SLC25A39 (solute carrier family 25 member 39)
- SLC25A37 (solute carrier family 25 member 37)
- HBA2 (hemoglobin subunit alpha 2)
- DCAF12 (DDB1 and CUL4 associated factor 12)
- HBD (hemoglobin subunit delta)
- SNCA (synuclein alpha)
- HBA1 (hemoglobin subunit alpha 1)
- HBB (hemoglobin subunit beta)

Cell type: Erythroblasts, Lung
Subtypes: B-CELL 9
Papers: Phenotype molding of stromal cells in the lung tumor microenvironment
